# ZNF562 (zinc finger protein 562)

Organism: Homo sapiens
Source: ChEA3 tissue library, colon
Content: genes co-expressed with the factor in samples of this tissue

Co-expressed genes (300):
INTU, CLN5, FAM228B, ZSCAN30, KCNB1, FRK, CYB5R5, ZNF445, KYNU, CCDC122, CCDC125, FAM241A, HTN1, FAM227A, ASB3, SSTR2, RPAP2, CCDC144A, ADAM32, HNRNPA1P54, OLA1P3, MIPOL1, KLRD1, PUS7L, TCTN1,
XRCC2, RP11-169L17.3, POU5F2, KIR3DX1, AL023806.1, MTO1, ZNF26, CFAP251, PLEKHA5, MCF2L2, WTIP, SRD5A1, UNC80, WDPCP, LCLAT1, RP11-307A17.2, TEX9, ZNF37BP, ORC4, ZNF527, GALR1, LDHAL6CP, SLC35E3, FGF13, PGBD4,
SCD5, HELB, SFXN2, USP8, EYS, PCDHA4, ZNF382, STK33, RPS6KA5, CFAP69, CACNA1A, TOGARAM2, TMEM212, ZNF37A, TTC7B, EFCAB6, ZNF891, CFAP74, MORC4, SHISA9, CYP4F8, PKD1L2, SAG, MLANA, AP002962.1,
KIF6, RP5-1000K24.2, FTO, SMAD2, MYLK3, TMC2, DENND2C, TIGD1, CCDC30, NANOG, ODF2L, TRMT9B, ZNF670-ZNF695, HTN3, AP4S1, NPFFR1, CYSLTR1, TMEM192, SPATA6L, ACBD7, ZNF431, ATP6V0A2, METTL8, ATXN3, ZBTB8B,
CSPG4P12, NEDD4, PLEKHD1, ERVW-1, RILPL1, ZDHHC15, PLEKHA1, YWHAQP5, ZNF774, ZNF8, CYP46A1, TYW5, CSMD3, SLC1A6, CCL16, SEC14L6, KIAA1328, AC008072.1, SPTLC3, AGO3, CFAP92, ADGRD2, PLA2G2C, MTRFR, TMEM213,
SCAND2P, C2orf81, RAD51D, ZNF780A, SLC7A14, FBXO15, ZNF667, ZNF480, ADAMTS16, TCAF2, ZNF493, TCF23, CFAP221, ZKSCAN3, AKR1B15, KCNA7, MORN3, ZFP14, ASPA, ZNF765, OR7D2, PARP15, TPH2, MPV17L, DDHD1,
OPRM1, TMEM45A, WDR31, ZFP42, CTD-2554C21.2, EPPIN, ZNF713, ZC3H11D, SLC36A2, ZNF383, CTCFL, CCDC38, GTF2IP7, EFCAB3, AP006285.1, AP006285.2, TRAPPC3L, CACNG8, ZNF419, UNC13C, SLFN12L, GPR137C, CYP1A2, PGBD2, SHC4,
TMEM106B, KIAA2012, FAM221A, GLB1L3, ADAMTSL3, ZNF850, AACS, SCRG1, PPP5D1P, NRDE2, RP11-646I6.3, KAT7, CRPPA, CEP43, ZNF788P, KCNV1, CCDC169, NME7, TNFRSF9, NEK5, C8orf34, NXNL2, TPTE2P2, PIAS2, KCNG4,
DMC1, NFX1, L2HGDH, RP11-124L9.2, RP11-58E21.1, DNAJC10, C2orf92, WHAMMP3, OPA3, ZNF793, SLC4A8, SLC4A5, ARHGAP28, CACNB4, ZBTB8A, TSPAN10, CFAP107, RP11-453N18.1, GADL1, ZNF471, RP11-386I23.1, MGAT4C, ZNF675, ZNF506, RGSL1,
ZNF426, ZNF101, RHD, ZNF99, TMEM116, HTRA4, TTC34, ZNF621, ST8SIA5, RP11-749H20.3, ACOXL, FRRS1L, AVL9, FBXW12, SLC19A4P, ASB18, DRC8, DNAL1, RP11-74M13.4, RIPPLY3, GVQW1, CIMIP5, PPIP5K2, TRIM73, KCNMB3,
ZNF430, APOL4, DYNAP, ZNF557, CA5B, ZNF225, NEGR1, CFLAR, IQCF3, ZYG11A, CEACAM22P, RP11-484L7.2, GRM6, ZNF333, ZNF726, WHAMMP2, NTRK3, ZNF826P, GPALPP1, RBM28, SRGAP1, BSND, POTEC, GLIPR1L2, MAB21L3,
RP11-586D19.1, FAM186A, LINC02898, TMPRSS11B, SZT2, MAGI2, TMEM68, ZNF470, ANKRD20A19P, KLF8, LIN28A, AP003068.18, RP11-77H9.1, GYG2P1, MMS22L, TMEM78, RP11-99A14.1, RNF115, CASP14, CFAP97D1, ZNF554, RP11-111M22.2, LYRM7, AC008132.13, CA6
